Organism: Homo sapiens
Source: Harmonizome dataset DISEASES Text-mining Gene-Disease Association Evidence Scores
Set type: disease
Association: gene-disease associations from automated text-mining of biomedical literature
Measurement: association by text-mining

Genes (150):
PTPN11, SOS1, JAG1, SLC35B2, TBX1, GATA4, MAP2K2, SHOC2, PDLIM1, COL5A3, ELN, MAP2K1, HIRA, CLTCL1, SLC6A11, TBX5, BLVRA, C1D, ZNF74, NOTCH1, HRAS, KLF10, MECOM, YME1L1, NFATC4,
ACKR3, EHD1, HAND2, RFX6, PTER, NF1, LEFTY1, CROCC, SLN, MYL12B, GIN1, GAB1, CNTN3, CPB1, CNTN4, MSX2, SLC6A1, ZFPM2, IGLV5-48, PTCH1, COL5A2, ADD3, GGCX, HAND1, CITED2,
KLHL17, PTF1A, LEMD3, PTCH2, SPRED1, CLIC1, RERE, INSC, TRIM25, PLN, COL5A1, NPPA, SLC50A1, SRC, CXCL6, TNXB, ELOVL6, PDZK1IP1, TNXA, PIK3R1, TBX3, DHDH, BCO1, FMN1, COL6A2,
VKORC1, HEY2, BRAF, GRHL1, ETV3, PRB3, HBA2, KCNA5, ERAS, GRB2, CMA1, MPIG6B, ANGPT2, CYGB, FMOD, NKX2-5, GATA6, PMM2, VWF, STAB2, MTHFR, NPPB, REN, HMGA2, LATS2,
DKK3, IGFBP3, JAG2, KCNJ2, BMPR1A, SFRP2, ANXA7, CYP2C8, WIPF2, SLC25A16, CXCL16, MGP, SULT2B1, PLIN1, BANF1, RER1, RYR2, FOXC1, CYLD, ALB, NRAS, ADAMTS4, POR, COL3A1, SERPINB6,
PAFAH1B1, MSX1, LUM, ADO, ACE, KRAS, FLT4, NFATC1, EPHA2, HBA1, ABO, PPT1, MLX, HTR1A, PTPA, CA2, MMD, SLC6A4, PRRC2A, MEFV, FGFR1, CCN2, FLT1, CX3CL1, TNNI3

Set: pulmonary valve disease
